Organism: Mus musculus
Source: Enrichr library MGI Mammalian Phenotype Level 4 2024
Set type: genes associated with a phenotype
Resource: http://www.informatics.jax.org/

Genes (9):
Zbtb7b, Itpkb, Cd4, Cd3e, HLA-DQB1, Zap70, Ciita, Lat, Bcl11a

Set: Absent CD4-positive, Alpha-Beta T Cells MP:0003790
